GO term: classical Lewy body
Species: Macaca mulatta
Database: Gene Ontology annotations
Description: Cytoplasmic inclusion, 5 to 15 micrometers in diameter, with a dense core surrounded by a halo of 10 to 20 nm wide radially oriented alpha-synuclein fibrils.
Identifier: GO:0097414
Parent terms: is a Lewy body
Aspect: cellular component
Evidence codes: IEA electronic annotation

Genes annotated directly (1):
- FBXO7 (F-box protein 7): located in, IEA
